Organism: Homo sapiens
Source: Probes & Drugs

Targets (7):
- AMPC: biochemical pActivity 4.9
- GAA (alpha glucosidase): biochemical pActivity 4.45
- KDM4E (lysine demethylase 4E): biochemical pActivity 4.55
- KMT2A (lysine methyltransferase 2A): biochemical pActivity 4.7
- MAPT (microtubule associated protein tau): biochemical pActivity 5.32
- MEN1 (menin 1): biochemical pActivity 4.7
- RORC (RAR related orphan receptor C): biochemical pActivity 4.75

Compound: PD129613
